# clear

Organism: Caenorhabditis elegans
Source: WormEnrichr library Phenotype AutoRIF Predicted zscore
Set type: genes predicted for the term from their co-expression with genes already linked to it

Genes (200):
aat-5, abts-3, aex-3, aex-6, aexr-3, arcp-1, arrd-17, arrd-6, B0361.4, C03H5.6, C26D10.6, cab-1, cah-2, cal-4, camt-1, cdka-1, cha-1, cho-1, ckk-1, ckr-2, clh-2, clip-1, cmk-1, cpna-5, cpx-1,
dgk-5, DH11.5, dmsr-1, dmsr-8, dop-1, dop-2, dop-5, drn-1, eat-4, egl-21, egl-47, exp-2, F02A9.1, F10E7.9, F19C6.3, F20D6.8, F21D12.3, F22F1.3, F25E5.16, F28E10.1, F32B5.7, F54C9.7, F54G2.1, F58H1.7, flp-1,
flp-11, flp-12, flp-13, flp-14, flp-15, flp-18, flp-19, flp-2, flp-21, flp-22, flp-24, flp-25, flp-28, flp-3, flp-4, flp-5, flp-6, flp-7, flp-9, frpr-18, gar-2, gbb-2, glb-13, glb-23, glb-24,
glb-25, glb-3, gpa-2, gpa-7, gpcp-1, H01G02.3, H10D18.5, H10E21.5, ida-1, ilcr-1, jip-1, jnk-1, K09E9.4, K09H11.6, kcnl-1, kcnl-2, kcnl-4, kin-1, kvs-3, lgc-39, lgc-41, lgc-57, lite-1, madd-4, marc-5,
mfsd-6, nanp-1, ncx-4, nep-11, nep-21, nep-26, nhr-40, nlp-1, nlp-10, nlp-11, nlp-13, nlp-14, nlp-15, nlp-18, nlp-3, nlp-43, nlp-47, nlp-55, nlp-7, nlp-8, nlp-80, nlp-9, npr-18, npr-2, npr-25,
npr-27, npr-3, npr-7, nrsn-1, nrx-1, nssp-10, nssp-23, nssp-3, nssp-32, nssp-51, nssp-60, nssp-61, nssp-63, nssp-64, nssp-66, nssp-70, nssp-80, olrn-1, pde-1, pde-3, pde-4, pdf-1, pdf-2, pdfr-1, pdl-1,
pghm-1, plc-1, prhg-1, ptl-1, qui-1, R02F11.2, R13H4.5, rab-3, rab-37, rbf-1, rgs-6, sbt-1, seb-3, sipa-1, sng-1, snn-1, snt-3, snt-4, sod-4, srsy-2, ssr-2, sto-6, sue-1, sup-1, syd-1,
T07F12.4, T12A7.2, T28D6.5, tax-6, tpa-1, trk-1, twk-17, tyra-3, unc-1, unc-10, unc-103, unc-13, unc-18, unc-2, unc-41, unc-43, unc-58, unc-7, unc-9, VM106R.1, W05H12.1, xbx-5, ZC581.9, zig-5, ZK265.7
